Organism: Mus musculus
Source: miEAA, GO Annotations indirect mature

microRNAs (12):
- mmu-miR-466e-5p
- mmu-miR-1187
- mmu-miR-511-3p
- mmu-miR-466i-5p
- mmu-miR-466k
- mmu-miR-466d-5p
- mmu-miR-15a-5p
- mmu-miR-1198-5p
- mmu-miR-7a-5p
- mmu-miR-466a-5p
- mmu-miR-466p-5p
- mmu-miR-466l-5p

microRNA set: negative regulation of ATP biosynthetic process (GO:2001170)
